Organism: Homo sapiens
Source: Rat Genome Database Pathway Ontology annotations
Evidence codes: ISO sequence orthology

Genes annotated directly (1):
- HK2 (hexokinase 2): ISO PMID:7948023

Further genes annotated to more specific terms (2):
- AKR1B1 (aldo-keto reductase family 1 member B)
- G6PC1 (glucose-6-phosphatase catalytic subunit 1)

Pathway: altered carbohydrate metabolic pathway
Those pathways of carbohydrate metabolism that deviate from what their normal course should be. Aberrant carbohydrate metabolic pathways, alone or in combination with other pathways, underlie various diseases.
Identifier: PW:0000305
Parent terms: is a carbohydrate metabolic pathway; is a altered metabolic pathway
Child terms with annotated genes: altered galactose metabolic pathway (2)
